positive regulation of intestinal cholesterol absorption (GO:0045797)
Homo sapiens, miEAA, GO Annotations indirect mature

microRNAs (74):
- hsa-let-7b-5p
- hsa-miR-10a-5p
- hsa-miR-124-3p
- hsa-miR-1275
- hsa-miR-1343-5p
- hsa-miR-1827
- hsa-miR-185-5p
- hsa-miR-1910-3p
- hsa-miR-198
- hsa-miR-219b-3p
- hsa-miR-2467-3p
- hsa-miR-302a-5p
- hsa-miR-302f
- hsa-miR-3127-3p
- hsa-miR-3150a-3p
- hsa-miR-3175
- hsa-miR-328-3p
- hsa-miR-3612
- hsa-miR-3613-3p
- hsa-miR-3679-3p
- hsa-miR-3714
- hsa-miR-3910
- hsa-miR-422a
- hsa-miR-4257
- hsa-miR-4306
- hsa-miR-4327
- hsa-miR-4468
- hsa-miR-4525
- hsa-miR-455-3p
- hsa-miR-4644
- hsa-miR-4649-3p
- hsa-miR-4665-5p
- hsa-miR-4695-5p
- hsa-miR-4720-3p
- hsa-miR-4722-5p
- hsa-miR-4723-5p
- hsa-miR-4756-3p
- hsa-miR-4768-3p
- hsa-miR-4794
- hsa-miR-4804-3p
- hsa-miR-5010-5p
- hsa-miR-5011-3p
- hsa-miR-506-3p
- hsa-miR-515-5p
- hsa-miR-519d-5p
- hsa-miR-519e-5p
- hsa-miR-561-3p
- hsa-miR-5695
- hsa-miR-5698
- hsa-miR-6069
- hsa-miR-625-5p
- hsa-miR-6499-3p
- hsa-miR-650
- hsa-miR-6511a-5p
- hsa-miR-6516-5p
- hsa-miR-664a-5p
- hsa-miR-665
- hsa-miR-6731-5p
- hsa-miR-6756-3p
- hsa-miR-6763-5p
- hsa-miR-6771-3p
- hsa-miR-6808-5p
- hsa-miR-6825-5p
- hsa-miR-6826-3p
- hsa-miR-6840-3p
- hsa-miR-6847-5p
- hsa-miR-6870-5p
- hsa-miR-6893-5p
- hsa-miR-7111-5p
- hsa-miR-8085
- hsa-miR-874-5p
- hsa-miR-939-5p
- hsa-miR-940
- hsa-miR-98-5p
